microRNA set: PAXBP1-AS1
Species: Homo sapiens
Database: miEAA, NPInter mature

microRNAs (10):
- hsa-miR-142-3p
- hsa-miR-106b-3p
- hsa-miR-519d-3p
- hsa-miR-20b-3p
- hsa-miR-5590-3p
- hsa-miR-106a-3p
- hsa-miR-103a-2-5p
- hsa-miR-93-3p
- hsa-miR-526b-3p
- hsa-miR-424-5p
